Organism: Mus musculus
Source: MSigDB 2026.2.Mm, GO molecular function

Members (6):
- Ldhal6b (lactate dehydrogenase A-like 6B)
- Ldha (lactate dehydrogenase A)
- Ldhc (lactate dehydrogenase C)
- Uevld (UEV and lactate/malate dehyrogenase domains)
- Ldhd (lactate dehydrogenase D)
- Ldhb (lactate dehydrogenase B)

Gene set: GOMF_LACTATE_DEHYDROGENASE_ACTIVITY
lactate dehydrogenase activity
Exact source: GO:0004457
